Organism: Rattus norvegicus
Source: miEAA, GO Annotations indirect mature

microRNAs (2):
rno-miR-350, rno-miR-24-3p

microRNA set: DNA damage checkpoint signaling (GO:0000077)
